Organism: Macaca mulatta
Source: Gene Ontology annotations
Aspect: molecular function
Evidence codes: IEA electronic annotation

Genes annotated directly: enables, IEA (11):
ALDH16A1, ALDH18A1, ALDH3A1, ALDH3A2, ALDH3B1, ALDH3B2, ALDH9A1, GAPDH, GAPDHS, HTATIP2, PRMT3

Further genes annotated to more specific terms (22):
- ACAD10 (acyl-CoA dehydrogenase family member 10)
- ADH4 (alcohol dehydrogenase 4 (class II), pi polypeptide)
- ADH5 (alcohol dehydrogenase 5 (class III), chi polypeptide)
- AKR1B1 (aldo-keto reductase family 1 member B)
- AKR1C1 (aldo-keto reductase family 1, member C1 (dihydrodiol dehydrogenase 1; 20-alpha (3-alpha)-hydroxysteroid dehydrogenase))
- ALDH1A1 (aldehyde dehydrogenase 1 family member A1)
- ALDH1A2 (aldehyde dehydrogenase 1 family member A2)
- ALDH1A3 (aldehyde dehydrogenase 1 family member A3)
- ALDH1B1 (aldehyde dehydrogenase 1 family member B1)
- ALDH1L1 (aldehyde dehydrogenase 1 family member L1)
- ALDH1L2 (aldehyde dehydrogenase 1 family member L2)
- ALDH2 (aldehyde dehydrogenase 2 family member)
- ALDH4A1 (aldehyde dehydrogenase 4 family member A1)
- ALDH5A1 (aldehyde dehydrogenase 5 family member A1)
- ALDH6A1 (aldehyde dehydrogenase 6 family member A1)
- ALDH7A1 (aldehyde dehydrogenase 7 family member A1)
- FAR1 (fatty acyl-CoA reductase 1)
- FAR2 (fatty acyl-CoA reductase 2)
- LOC106996453 (aldo-keto reductase family 1 member B10)
- LOC711440 (aldo-keto reductase family 1 member C3)
- RDH11 (retinol dehydrogenase 11)
- TAS1R2 (taste 1 receptor member 2)

GO term: oxidoreductase activity, acting on the aldehyde or oxo group of donors, NAD or NADP as acceptor
Catalysis of an oxidation-reduction (redox) reaction in which an aldehyde or ketone (oxo) group acts as a hydrogen or electron donor and reduces NAD or NADP.
Identifier: GO:0016620
Parent terms: is a oxidoreductase activity, acting on the aldehyde or oxo group of donors
Child terms with annotated genes: 3-chloroallyl aldehyde dehydrogenase activity (3); aldehyde dehydrogenase [NAD(P)+] activity (25); glutamate-5-semialdehyde dehydrogenase (NADP+) activity (1); methylmalonate-semialdehyde dehydrogenase (acylating, NAD+) activity (1); succinate-semialdehyde dehydrogenase [NAD(P)+] activity (1); delta1-pyrroline-5-carboxylate synthetase (NADP+) activity (1); glyceraldehyde-3-phosphate dehydrogenase (phosphorylating, [NAD(P)+] ) activity (2); alcohol-forming very long-chain fatty acyl-CoA reductase (NADP+) activity (2); alcohol-forming long-chain fatty acyl-CoA reductase (NADP+) activity (2)
